Organism: Rattus norvegicus
Source: Gene Ontology annotations
Aspect: biological process
Evidence codes: IBA biological aspect of ancestor; IEA electronic annotation; ISO sequence orthology; ISS sequence or structural similarity

Genes annotated directly (8):
- Parp1 (poly (ADP-ribose) polymerase 1): involved in, ISS; IEA; ISO
- Parp10 (poly (ADP-ribose) polymerase family, member 10): involved in, ISO
- Parp11 (poly (ADP-ribose) polymerase family, member 11): involved in, IBA; IEA; ISO
- Parp12 (poly (ADP-ribose) polymerase family, member 12): involved in, IBA; IEA; ISO
- Parp16 (poly (ADP-ribose) polymerase family, member 16): involved in, ISS; ISO
- Parp2 (poly (ADP-ribose) polymerase 2): involved in, ISO
- Tiparp (TCDD-inducible poly(ADP-ribose) polymerase): involved in, IBA
- Tnks (tankyrase): involved in, ISO

Genes annotated directly: involved in, IEA; ISO (4):
- Parp3 (poly (ADP-ribose) polymerase family, member 3)
- Parp6 (poly (ADP-ribose) polymerase family, member 6)
- Parp8 (poly (ADP-ribose) polymerase family, member 8)
- Tnks2 (tankyrase 2)

GO term: protein auto-ADP-ribosylation
The ADP-ribosylation by a protein of one or more of its own amino acid residues, or residues on an identical protein.
Identifier: GO:0070213
Synonyms: protein amino acid auto-ADP-ribosylation
Parent terms: is a post-translational protein modification
